Organism: Homo sapiens
Source: TFLink, small-scale evidence

Targets (10):
- IFIT3 (interferon induced protein with tetratricopeptide repeats 3): inferred by curator [TFactS_via_DoRothea, TRRUST]; PMID 22761861, 29087512, 20403236, 19351818
- NCAM1 (neural cell adhesion molecule 1): inferred by curator [TRRUST]; PMID 17431130, 29087512
- IL27 (interleukin 27): inferred by curator [TRRUST]; PMID 20083668, 29087512
- IRF7 (interferon regulatory factor 7): inferred by curator [FANTOM4_via_DoRothEA]; PMID 10924517, 20211142
- CCND2 (cyclin D2): inferred by curator [TRRUST]; PMID 29087512, 15362048
- SP100 (SP100 nuclear body protein): inferred by curator [TRRUST]; PMID 8681971, 29087512
- CXCL8 (C-X-C motif chemokine ligand 8): inferred by curator [TFactS_via_DoRothea]; PMID 22761861, 18370868
- CDKN1B (cyclin dependent kinase inhibitor 1B): inferred by curator [TRRUST]; PMID 29087512, 15362048
- CDKN1A (cyclin dependent kinase inhibitor 1A): inferred by curator [TRRUST]; PMID 29087512, 15362048
- PML (PML nuclear body scaffold): inferred by curator [TRRUST]; PMID 8681971, 29087512

Transcription factor: IRF9 (interferon regulatory factor 9)
